Disease: palmoplantar keratoderma and woolly hair
Species: Rattus norvegicus
Database: Alliance of Genome Resources disease annotations
Description: A nonepidermolytic palmoplantar keratoderma characterized by striate palmoplantar keratoderma, sparse and woolly hair, leukonychia, and the absence of cardiomyopathy symptoms or findings on echocardiography and electrocardiogram that has material basis in homozygous mutation in the KANK2 gene on chromosome 19p13.2.
Identifier: DOID:0070554
Synonyms: keratoderma with woolly hair type IV; PPKWH; SFWHS; Skin Fragility-Woolly Hair Syndrome; woolly hair-palmoplantar keratoderma syndrome type 4
Parent terms: is a nonepidermolytic palmoplantar keratoderma; is a autosomal recessive disease; is a familial woolly hair syndrome
Child terms with annotated genes: Carvajal syndrome (1)
Evidence codes: IEA electronic annotation

Associated genes (1):
- Kank2 (KN motif and ankyrin repeat domains 2): implicated via orthology, IEA based on KANK2 (Hsa)

Further genes annotated to more specific terms (1):
Dsp
